# isoprenoid biosynthetic process

Organism: Candida tropicalis MYA-3404
Source: Gene Ontology annotations
Aspect: biological process
Evidence codes: IEA electronic annotation

The chemical reactions and pathways resulting in the formation of an isoprenoid compound, isoprene (2-methylbuta-1,3-diene) or compounds containing or derived from linked isoprene (3-methyl-2-butenylene) residues.

Genes annotated directly: acts upstream of or within, IEA (9):
- CTRG_01016 (trans-hexaprenyltranstransferase)
- CTRG_05529 (uncharacterized protein)
- CTRG_05530 (uncharacterized protein)
- ERG12 (mevalonate kinase)
- ERG13 (hydroxymethylglutaryl-CoA synthase)
- ERG20 (bifunctional (2E,6E)-farnesyl diphosphate synthase/dimethylallyltranstransferase)
- HMG1 (hydroxymethylglutaryl-CoA reductase (NADPH))
- IDI1 (isopentenyl-diphosphate delta-isomerase)
- MVD (diphosphomevalonate decarboxylase)

Further genes annotated to more specific terms (2):
CWH8, DPP3

Identifier: GO:0008299
Synonyms: isoprenoid anabolism; isoprenoid biosynthesis; isoprenoid formation; isoprenoid synthesis
Parent terms: is a isoprenoid metabolic process; is a lipid biosynthetic process
Child terms with annotated genes: isopentenyl diphosphate biosynthetic process (1); polyprenol biosynthetic process (2); terpenoid biosynthetic process (2)
